# ZFP28 (ZFP28 zinc finger protein)

Organism: Homo sapiens
Source: ChEA3 tissue library, all tissues
Content: genes co-expressed with the factor in samples of this tissue

Co-expressed genes (300):
PCDHA6, CTAGE8, ZNF229, LRRTM2, KCNK16, KCNG3, CTC-471F3.5, SLC7A14, RP11-242D8.2, ZNF566, GRIA1, AC087163.2, BNIP3, SRGAP3, RP1-121G13.3, PJA1, TUBB2B, WSCD2, CRMP1, NCKAP5, VMA21, CTAGE6, TCEAL2, RP11-731C17.1, AP3B2,
ZNF300, ZNF705EP, RIMBP2, SYT5, SLC25A14P1, CIART, HCFC2, FXYD6, KIF1B, TUBB2A, MAP2, RTN1, TRO, ZNF699, ZMAT1, GDAP1, TMOD2, MOSPD2, PFN2, ABCA10, GS1-124K5.10, EMC10, MTCL3, RP11-149F8.3, ODAD2P1,
DSCAML1, RUFY3, RBM18, TMEM35A, CEP170, SCD5, RP11-736N17.11, WDR47, PIH1D2, ENOX1, TUBA1A, TCF4, ANK2, TTC3, FAM149B1, PBRM1, EBAG9P1, DIP2C, RBFOX2, CTD-3006G17.2, USH1G, RP11-33B1.1, MORN4, GSTA4, PCDHB2,
ZNF14, ARMCX4, ABLIM2, RP11-259G18.1, RP11-462D18.2, SEPTIN3, PSPHP1, MAP1B, FEZ1, PPFIA2, C14orf132, ZNF680, GUCA1B, GCK, NUDT11, BLCAP, CLCN4, RETREG1, SVOP, PCDHGB4, CERK, MC5R, FAM131C, RP11-208G20.2, WSB1,
ZNF329, SOBP, NACAD, ROBO2, MAGED1, RAB2A, CTNNA2, LOXL4, ZNF248, AC011295.1, GPR137C, RBM11, SETBP1, RFX3, ZFP62, SRRM4, NRXN1, GNAI1, ACTR1A, RP11-15K19.2, PROCA1, MINDY3, PIK3C3, TRIM9, BTBD10,
XYLB, TCEAL4, HTR3C, CD99L2, SLC2A13, ATAT1, SOX1, ZNF705A, PNMA8A, NRCAM, NPM1P19, CHD9, ZSCAN12, SSBP2, TPST1, PCLO, MYEF2, PARP2, NMNAT2, ZNF25, CREBL2, RP11-673D15.8, AKAP9, AC004945.1, VN1R1,
DCLK1, ZNF484, ANKRD36, TAS2R43, IRGQ, SLC16A14, SLC37A4, NSUN6, MPP2, KMT2E, ENHO, DLX6, MAGED4B, SPDYE9, PNMA2, DPF1, GJA3, RIMS2, UCHL1, MLLT11, GDAP1L1, USP30, ZNF226, RP11-17M15.2, TRPV1,
ABI2, ZC3H6, KIF3C, C22orf42, INA, OR6K1P, LY6H, RP11-598P20.3, KCNK3, ARMCX3, NDFIP1, CADM1, ELAVL4, DPYSL4, ZSCAN30, GPM6B, ZNF160, MOAP1, VN2R19P, ZDHHC15, ABTB3, SV2A, MAPK10, MTND5P26, ARL3,
NKIRAS1, DISP3, TMEM198, SLC35B4, TMEM44, CTAGE4, SLITRK2, RNF38, TTC5, AMER3, NREP, ZNF91, BMERB1, RBSN, DPYSL5, WDR48, FBXO36, VDAC1P5, MAST1, PAK5, SANBR, SP9, SNAPC3, DGKB, ST8SIA5,
GAD1, WNK3, ASTE1, REM2, SLC6A15, L3MBTL3, DACH1, KCNH8, PNMA1, HOXA2, SLC6A1, RP11-242D8.3, MMP28, MBOAT4, PSME3IP1, BEX2, TRIM62, NAPB, RP11-114M5.3, WTAPP1, RSPRY1, COX7CP1, ZNF354C, RP11-272L13.4, FBXL2,
RTN3, GAD2, MTSS1, NRXN3, PPP1R9A, PJA2, ZNF624, RIC3, CBX5, SLC4A8, KCNT2, CLCN3, FICD, DHX57, RRAGA, PLPP6, RAB3IP, CNIH2, DRAXIN, PRMT2, ZNF138, GOLGA8A, TERF2IP, MAGED2, KLC1,
TMEM179, EEA1, KIF5C, AC090154.1, TMEM178B, ACADL, RP11-578F21.1, FAXC, TRIM2, KIDINS220, CDKL5, APC, RWDD2A, CECR2, PTMAP1, ZNF536, LYPD1, RP11-281O15.7, HDAC2, ZNF714, KIF3A, CCT6A3P, DYNC1I2, SCG5, ATP6V1G2
